Disease: mucoepidermoid carcinoma
Species: Mus musculus
Database: Alliance of Genome Resources disease annotations
Description: A carcinoma that is characterized by the presence of cuboidal mucous cells, goblet-like mucous cells, squamoid cells, cystic changes, and a fibrotic stromal formation.
Identifier: DOID:4531
Synonyms: MEC; mucoepidermoid carcinomas
Parent terms: is a carcinoma; is a Mucoepidermoid Tumor
Evidence codes: IEA electronic annotation

Associated genes (3):
- Cdh1 (cadherin 1): implicated via orthology, IEA based on CDH1 (Hsa)
- Cxcr4 (C-X-C motif chemokine receptor 4): marker via orthology, IEA based on CXCR4 (Hsa)
- Dnmt1 (DNA methyltransferase 1): marker via orthology, IEA based on DNMT1 (Hsa)
